# D-glucose transmembrane transporter activity

Organism: Escherichia coli K-12
Source: Gene Ontology annotations
Aspect: molecular function
Evidence codes: EXP inferred from experiment; IEA electronic annotation

Enables the transfer of the D-enantiomer of the hexose monosaccharide glucose from one side of a membrane to the other.

Genes annotated directly (2):
- malX (PTS enzyme IIBC component MalX): enables, EXP PMID:1856179
- ptsG (glucose-specific PTS enzyme IIBC component): enables, IEA

Identifier: GO:0055056
Parent terms: is a hexose transmembrane transporter activity
